Organism: Danio rerio
Source: Alliance of Genome Resources curated wild-type expression
Aspect: zebrafish anatomy

Genes expressed here (3):
- drgx (dorsal root ganglia homeobox): (Hatching:Long-pec, RNA in situ) PMID:17045851; (Larval:Protruding-mouth, RNA in situ) PMID:17045851; 1 more
- mdga2a (MAM domain containing glycosylphosphatidylinositol anchor 2a): (Larval:Protruding-mouth, immunohistochemistry) PMID:25572423
- cyp19a1b (cytochrome P450 family 19 subfamily A member 1b): (Adult, RNA in situ) PMID:15474538

Structure: cranial nerve IV
Cranial nerve that innervates the oculomotor system. The trochlear nerve is the only motor nerve to project dorsally and then cross the midline before exiting the neuroepithelium and re-orienting ventrally to project to the contralateral superior oblique extraocular muscle.
Identifier: ZFA:0000600
Synonyms: CN-IV; trochlear; trochlear nerve
Parent terms: is a anatomical entity; is a cranial nerve; part of tegmentum
